Heterocyclic Compounds, 3-Ring
Homo sapiens, Harmonizome dataset CTD Gene-Chemical Interactions

Link: http://ctdbase.org/detail.go?type=chem&acc=D006575
Set type: chemical
Association: gene-chemical associations by manual literature curation
Measurement: association by literature curation

Genes (8):
- CASP3 (caspase 3)
- CASP7 (caspase 7)
- CASP8 (caspase 8)
- CASP9 (caspase 9)
- CDC25A (cell division cycle 25A)
- CHEK2 (checkpoint kinase 2)
- H2AX (H2A.X variant histone)
- TP53 (tumor protein p53)
